Wolfram syndrome 1
Mus musculus, Alliance of Genome Resources disease annotations

An autosomal recessive disease that is characterized by diabetes mellitus, optic atrophy, and deafness as well as various other possible disorders and has material basis in autosomal recessive inheritance of homozygous or compound heterozygous mutation in the WFS1 gene on chromosome 4p16.1.

Identifier: DOID:0110629
Synonyms: diabetes mellitus AND insipidus with optic atrophy AND deafness; WFS1
Parent terms: is a autosomal recessive disease; is a Wolfram syndrome
Evidence codes: IEA electronic annotation; TAS traceable author statement

Associated genes (1):
- Wfs1 (wolframin ER transmembrane glycoprotein): implicated, TAS (Wfs1<tm1Perm>) PMID:16215705; TAS (Wfs1<tm1Yoka>) PMID:18343518; TAS (Wfs1<tm1Yoka>) PMID:15056606; 3 more | implicated via orthology, IEA based on WFS1 (Hsa), wfs1 (Dme)
